Disease: autosomal dominant nonsyndromic deafness 5
Species: Rattus norvegicus
Database: Rat Genome Database disease ontology annotations
Description: An autosomal dominant nonsyndromic deafness that is characterized by postlingual onset in the first decade of life and high frequency progressive hearing loss, and has material basis in heterozygous mutation in the gasdermin E (GSDME) gene on chromosome 7p15.
Identifier: DOID:0110575
Synonyms: autosomal dominant deafness 5; AUTOSOMAL DOMINANT NONSYNDROMIC HEARING LOSS 5; DFNA5; GSDME-RELATED CONDITION
Parent terms: is a autosomal dominant nonsyndromic deafness
Evidence codes: ISO sequence orthology

Genes annotated directly (2):
- Kcnq4 (potassium voltage-gated channel subfamily Q member 4): ISO from ClinVar PMID:27081546
- Gsdme (gasdermin E): ISO from CTD; ISO from OMIM; ISO from ClinVar PMID:15173223
